# NADP+ catabolic process

Organism: Aspergillus nidulans FGSC A4
Source: Gene Ontology annotations
Aspect: biological process
Evidence codes: IBA biological aspect of ancestor

The chemical reactions and pathways resulting in the breakdown of nicotinamide adenine dinucleotide phosphate (NADP+), a coenzyme that interconverts with its reduced form, NADPH, in many redox and biosynthetic reactions.

Genes annotated directly (2):
- ANIA_08204 (NAD(+) diphosphatase): involved in, IBA
- ANIA_10096 (NUDIX hydrolase): involved in, IBA

Identifier: GO:0006742
Synonyms: NADP (oxidized) catabolic process; NADP (oxidized) catabolism; NADP (reduced) catabolic process; NADP (reduced) catabolism; NADP breakdown; NADP catabolic process
Parent terms: is a purine nucleotide catabolic process; is a NADP+ metabolic process; is a pyridine nucleotide catabolic process
